Phenotype: resistance to chemicals: absent (benomyl)
Species: Saccharomyces cerevisiae S288C
Database: Saccharomyces Genome Database phenotype annotations
Parent terms: is a resistance to chemicals: absent

Genes whose perturbation gives this phenotype (1):
- TUB2 (beta-tubulin): reduction of function, classical genetics PMID:21042413
